# hsa-miR-3168

Organism: Homo sapiens
Source: DIANA-TarBase v9

Targets supported by Chimeric fragments (77):
- SKIDA1 (SKI/DACH domain containing 1)
- FAM20B (FAM20B glycosaminoglycan xylosylkinase)
- PTP4A1 (protein tyrosine phosphatase 4A1)
- PBX3 (PBX homeobox 3)
- TMEM107 (transmembrane protein 107)
- SMARCA5 (SNF2 related chromatin remodeling ATPase 5)
- FBXO28 (F-box protein 28)
- SNX18 (sorting nexin 18)
- SCAF8 (SR-related CTD associated factor 8)
- PRKAA1 (protein kinase AMP-activated catalytic subunit alpha 1)
- YTHDF3 (YTH N6-methyladenosine RNA binding protein F3)
- SCD (stearoyl-CoA desaturase)
- NEDD4 (NEDD4 E3 ubiquitin protein ligase)
- AGO2 (argonaute RISC catalytic component 2)
- XPOT (exportin for tRNA)
- PSMF1 (proteasome inhibitor subunit 1)
- RNF217 (ring finger protein 217)
- MINDY2 (MINDY lysine 48 deubiquitinase 2)
- UBTF (upstream binding transcription factor)
- SHOC2 (SHOC2 leucine rich repeat scaffold protein)
- AFTPH (aftiphilin)
- HSP90AB1 (heat shock protein 90 alpha family class B member 1)
- MPZL2 (myelin protein zero like 2)
- ATXN1 (ataxin 1)
- CAMK4 (calcium/calmodulin dependent protein kinase IV)
- SPRYD4 (SPRY domain containing 4)
- MYO5B (myosin VB)
- HASPIN (histone H3 associated protein kinase)
- HOXA10 (homeobox A10)
- PANK3 (pantothenate kinase 3)
- RBBP9 (RB binding protein 9, serine hydrolase)
- RPL27 (ribosomal protein L27)
- ATAD5 (ATPase family AAA domain containing 5)
- ANP32B (acidic nuclear phosphoprotein 32 family member B)
- MTHFD2 (methylenetetrahydrofolate dehydrogenase (NADP+ dependent) 2, methenyltetrahydrofolate cyclohydrolase)
- MAPK9 (mitogen-activated protein kinase 9)
- KBTBD7 (kelch repeat and BTB domain containing 7)
- FGF2 (fibroblast growth factor 2)
- MT-ND2 (mitochondrially encoded NADH dehydrogenase 2)
- DYRK2 (dual specificity tyrosine phosphorylation regulated kinase 2)
- FAM169A (family with sequence similarity 169 member A)
- MREG (melanoregulin)
- TET2 (tet methylcytosine dioxygenase 2)
- EPHX1 (epoxide hydrolase 1)
- CDKN1B (cyclin dependent kinase inhibitor 1B)
- RAB29 (RAB29, member RAS oncogene family)
- ADSS2 (adenylosuccinate synthase 2)
- TRIB2 (tribbles pseudokinase 2)
- SLC25A36 (solute carrier family 25 member 36)
- POGZ (pogo transposable element derived with ZNF domain)
- EPHA7 (EPH receptor A7)
- KMT2C (lysine methyltransferase 2C)
- VEGFA (vascular endothelial growth factor A)
- SMAD5 (SMAD family member 5)
- TBL1XR1 (TBL1X/Y related 1)
- OTUD3 (OTU deubiquitinase 3)
- CNOT11 (CCR4-NOT transcription complex subunit 11)
- ACBD5 (acyl-CoA binding domain containing 5)
- SACS (sacsin molecular chaperone)
- UFC1 (ubiquitin-fold modifier conjugating enzyme 1)
- TSPYL2 (TSPY like 2)
- NIN (ninein)
- ZDHHC20 (zDHHC palmitoyltransferase 20)
- NAPG (NSF attachment protein gamma)
- TIMM17A (translocase of inner mitochondrial membrane 17A)
- GIGYF1 (GRB10 interacting GYF protein 1)
- ZBTB41 (zinc finger and BTB domain containing 41)
- SMAD2 (SMAD family member 2)
- ZBED5 (zinc finger BED-type containing 5)
- FBXL3 (F-box and leucine rich repeat protein 3)
- CYP1A2 (cytochrome P450 family 1 subfamily A member 2)
- USP9X (ubiquitin specific peptidase 9 X-linked)
- ADNP (activity dependent neuroprotector homeobox)
- YARS1 (tyrosyl-tRNA synthetase 1)
- MYC (MYC proto-oncogene, bHLH transcription factor)
- INTU (inturned planar cell polarity protein)
- PTAR1 (protein prenyltransferase alpha subunit repeat containing 1)

Targets supported by Chimeric fragments, PAR-CLIP (4):
ID4, RAB5A, JMY, RNF11

Targets supported by HITS-CLIP (1):
- PKM (pyruvate kinase M1/2)

Targets supported by PAR-CLIP (89):
PLCG2, GATA6, SETD5, PEF1, EIF2AK2, WLS, ZNF454, SYT14, SHMT2, RREB1, PER1, EIF1, H2AC7, FNDC3B, FER, SUZ12, ACTR3B, HIST1H3B, ZNF703, PLPBP, NACA, SRSF6, GSK3B, HDLBP, GATAD2B,
CNOT4, C6orf62, KAT6A, RBX1, CTNNA1, CYP1B1, HNRNPK, SLC30A7, CDIPT, KDELR1, ZNF559-ZNF177, LTAP1, PDIA3, ATP2A2, HSPA5, G3BP1, PARK7, MRE11, ZIC5, ANAPC11, RNF4, TUFM, SUN1, MYDGF, PPP1CC,
LHFPL6, ZNF546, WARS1, CYP7B1, KPNB1, SYAP1, EDEM3, HOXC6, C4orf46, KPNA2, TMEM116, OTUB2, SSRP1, CRKL, CEP131, ARL6IP6, GUF1, ATL2, UBE2I, DICER1, OR8S1, MT-ND5, SELENOT, CHCHD1, PRRG1,
TASOR2, YWHAE, OXA1L, ZNF146, UQCC6, PEG10, ARPP19, FRAT2, UHMK1, FRMPD4, ATXN2L, ZNF180, CPD, PCBD2
